PMC4962446-13073 2016 333 MOESM1 ESM.docx-0-MYCL1 MYCL
Homo sapiens, Enrichr library Rummagene transcription factors

Study: PMC4962446
Set type: gene sets mined from supplementary tables of open-access papers
Resource: https://rummagene.com/

Genes (29):
MYCN, MYD88, NBN, NEGR1, NF1, NF2, NFE2L2, NFKBIA, NFKBIZ, NKX2-1, NOTCH1, NOTCH2, NPM1, NPRL2, NPRL3, NRAS, NTRK1, NTRK2, NTRK3, PALB2, PAX5, PBRM1, PDCD1LG2, PDGFRA, PDGFRB,
PHF6, PHOX2B, PIK3C2B, PRKN
